EYA2 (Homo sapiens): relations recorded in MSigDB transcription factor motif sets

EYA2 has its expression controlled by FOXA1; HNF1A; IL10; LEF1; MEIS1; NR3C1; REPIN1; TCF4; TGIF1; TP53; ZEB1.